# MCAS OVARY

Organism: Homo sapiens
Source: Enrichr library Cancer Cell Line Encyclopedia
Set type: genes highly expressed in a cancer cell line relative to other lines
Resource: https://portals.broadinstitute.org/ccle/home

Genes (63):
ZSCAN12P1, SFTA1P, OR51B4, RGS7, CHST4, LINC01565, ADGRF1, DNAAF6, LOC100506373, CXCL14, ITPKA, NT5DC4, NEURL3, WNT7A, C6orf15, PHACTR3, LRRN4, CFLAR-AS1, OR5P3, NLRP10, KRT19P2, CSF2RA, MUC5AC, PADI1, TRIM29,
DNAJB12, VSIG1, LOC201651, MAGI2, CSTL1, LOC284751, ST6GALNAC5, PRSS3P2, PORCN, CXCL5, DKFZP434J0226, KLK11, CSF2, NSAP11, SAV1, KLK10, DYSF, IL33R, PSORS1C1, GJB5, DNAH11, RIPOR3, SOX17, LETM2, HBE1,
TAS2R9, LOC388387, XK, HS3ST1, SLC4A11, SLC6A20, ANKRD1, ARHGEF26, OR51B5, KRT6B, PRSS1, TNFSF18, LOC338651
